Phenotype: abnormal immature B cell morphology
Species: Mus musculus
Database: Mouse Genome Informatics, Mammalian Phenotype annotations of single-gene genotypes
Description: any structural anomaly of the cells of the B lymphocyte lineage that have undergone VDJ rearrangement of the heavy chain and V-J rearrangement of the light chain; these cells express IgM on the cell surface but have not yet been selected for self-reactivity
Identifier: MP:0005022
Synonyms: immature B cell abnormalities; immature B lymphocyte abnormalities; immature B-cell abnormalities
Parent terms: is a abnormal B cell differentiation
Child terms with annotated genes: abnormal transitional stage B cell morphology (68); abnormal immature B cell number (123)

Genes whose perturbation gives this phenotype (7):
- Blnk (B cell linker): Blnk<tm1Dkit>/Blnk<tm1Dkit> PMID:15528332
- Cd79b (CD79B antigen): Cd79b<tm3Mnz>/Cd79b<tm3Mnz> PMID:15024049
- Flt3l (FMS-like tyrosine kinase 3 ligand): Flt3l<tm1Imx>/Flt3l<tm1Imx> PMID:10828034
- Igh (immunoglobulin heavy chain complex): Igh<tm1Leck>/Igh<+> PMID:19114667
- Ighm (immunoglobulin heavy constant mu): Ighm<tm1Msn>/Ighm<tm1Msn> PMID:9707605
- Spib (Spi-B transcription factor (Spi-1/PU.1 related)): Spib<tm1Mcs>/Spib<tm1Mcs> PMID:10229183
- Tdp2 (tyrosyl-DNA phosphodiesterase 2): Tdp2<tm1.1Huy>/Tdp2<tm1.1Huy> PMID:23505375

Further genes annotated to more specific terms (120):
Abl1, Adgrg3, Akap13, Ar, Arhgap17, Arid3a, Arpc1b, Atm, Atp11c, Bach2, Bcl2, Bcl2l11, Bcl3, Birc3, Bmal1, Bmf, Bmi1, Bst1, Btk, Card11, Cbfa2t3, Cd22, Cd24a, Cd36, Cd69,
Cd72, Cd74, Cd79a, Cog6, Cttnbp2, Cxcr2, Cxcr4, Cyld, Dclre1c, Def6, Dlk1, Dsg3, Duoxa2, Eps15, Erg, Esr1, Ewsr1, Fas, Fli1, Fnip1, Gmds, Gnrh1, Gon4l, Hax1, Hsd17b11,
Igh-J, Igk, Igkc, Igkrs, Ikzf1, Il2rg, Il7r, Irf8, Jak3, Kat6a, Kdelr1, Klhl6, Lrrc8a, Lta, Lyn, m1Nish, Map3k14, Mdm2, Mirc11, Ms4a1, Msi2, Mtor, Mtss1, Nfkb2, Nfkbia,
Niban3, Npy1r, Pax5, Paxx, Pdia6, Pepd, Pfas, Pik3r1, Plcg2, Pole3, Polg, Pou2af1, Ppic, Prkcd, Ptpn2, Ptpn22, Ptpn6, Ptprc, Rad50, Rag1, Rag2, Rnf8, Runx1, Serpini2, Sh2d1a,
Sh3bp2, Son, Spns2, Sppl2a, St6gal1, Syk, Tcf12, Tnfrsf11b, Tnfrsf13b, Tnfrsf13c, Tnfsf11, Tnfsf13b, Traf2, Traf3ip2, Traf6, Twsg1, Vav1, Xrcc6, Zbtb1, Zc3h12c
